Pathway: Metabotropic glutamate receptor group II pathway
Species: Mus musculus
Database: PANTHER Pathway, Enrichment Map gene sets
Identifier: P00040
Note: members projected from human orthologs

Genes (40):
- Adcy10 (adenylate cyclase 10)
- Cacna1a (calcium channel, voltage-dependent, P/Q type, alpha 1A subunit)
- Cacna1b (calcium channel, voltage-dependent, N type, alpha 1B subunit)
- Cacna1e (calcium channel, voltage-dependent, R type, alpha 1E subunit)
- Cacnb1 (calcium channel, voltage-dependent, beta 1 subunit)
- Gnai1 (G protein subunit alpha i1)
- Gnai2 (G protein subunit alpha i2)
- Gnai3 (G protein subunit alpha i3)
- Gnao1 (guanine nucleotide binding protein, alpha O)
- Gnat2 (G protein subunit alpha transducin 2)
- Gnb1 (guanine nucleotide binding protein (G protein), beta 1)
- Gnb2 (guanine nucleotide binding protein (G protein), beta 2)
- Gnb3 (guanine nucleotide binding protein (G protein), beta 3)
- Gnb4 (guanine nucleotide binding protein (G protein), beta 4)
- Gnb5 (guanine nucleotide binding protein (G protein), beta 5)
- Gng10 (guanine nucleotide binding protein (G protein), gamma 10)
- Gng11 (guanine nucleotide binding protein (G protein), gamma 11)
- Gng3 (guanine nucleotide binding protein (G protein), gamma 3)
- Gng4 (guanine nucleotide binding protein (G protein), gamma 4)
- Gng7 (guanine nucleotide binding protein (G protein), gamma 7)
- Gng8 (guanine nucleotide binding protein (G protein), gamma 8)
- Gngt2 (guanine nucleotide binding protein (G protein), gamma transducing activity polypeptide 2)
- Grm2 (glutamate receptor, metabotropic 2)
- Grm3 (glutamate receptor, metabotropic 3)
- Prkaca (protein kinase, cAMP dependent, catalytic, alpha)
- Prkacb (protein kinase, cAMP dependent, catalytic, beta)
- Prkar1a (protein kinase, cAMP dependent regulatory, type I, alpha)
- Prkar1b (protein kinase, cAMP dependent regulatory, type I beta)
- Prkar2a (protein kinase, cAMP dependent regulatory, type II alpha)
- Prkar2b (protein kinase, cAMP dependent regulatory, type II beta)
- Prkx (protein kinase, X-linked)
- Snap23 (synaptosomal-associated protein 23)
- Snap25 (synaptosomal-associated protein 25)
- Snap29 (synaptosomal-associated protein 29)
- Stx1a (syntaxin 1A (brain))
- Stx1b (syntaxin 1B)
- Vamp1 (vesicle-associated membrane protein 1)
- Vamp2 (vesicle-associated membrane protein 2)
- Vamp3 (vesicle-associated membrane protein 3)
- Vamp8 (vesicle-associated membrane protein 8)
